LINC02647
Homo sapiens, Enrichr library lncHUB lncRNA Co-Expression

Set type: genes whose expression correlates most with the named gene across public RNA-seq samples
Resource: https://amp.pharm.mssm.edu/lnchub/

Genes (100):
- TAS2R16 (taste 2 receptor member 16)
- OVOL3 (ovo like zinc finger 3)
- IRGC (immunity related GTPase cinema)
- DNAJB8 (DnaJ heat shock protein family (Hsp40) member B8)
- OR13C8 (olfactory receptor family 13 subfamily C member 8)
- USP17L12 (ubiquitin specific peptidase 17 like family member 12)
- DEFB136 (defensin beta 136)
- USP17L28 (ubiquitin specific peptidase 17 like family member 28)
- FAM24A (family with sequence similarity 24 member A)
- ELOA3P (elongin A3, pseudogene)
- OR6K6 (olfactory receptor family 6 subfamily K member 6)
- CCL17 (C-C motif chemokine ligand 17)
- USP17L29 (ubiquitin specific peptidase 17 like family member 29)
- OR2F2 (olfactory receptor family 2 subfamily F member 2)
- OR2AJ1 (olfactory receptor family 2 subfamily AJ member 1)
- USP17L11 (ubiquitin specific peptidase 17 like family member 11)
- NTHL1 (nth like DNA glycosylase 1)
- CCDC195 (coiled-coil domain containing 195)
- FOXD4L4 (forkhead box D4 like 4)
- OR5AR1 (olfactory receptor family 5 subfamily AR member 1)
- OR51A4 (olfactory receptor family 51 subfamily A member 4)
- TTLL8 (tubulin tyrosine ligase like 8)
- OR5W2 (olfactory receptor family 5 subfamily W member 2)
- SPEM2 (SPEM family member 2)
- OR2AP1 (olfactory receptor family 2 subfamily AP member 1)
- OR6F1 (olfactory receptor family 6 subfamily F member 1)
- LITAFD (LITAF domain containing)
- USP17L20 (ubiquitin specific peptidase 17 like family member 20)
- GPR148 (G protein-coupled receptor 148)
- USP17L23 (ubiquitin specific peptidase 17 like family member 23)
- USP17L10 (ubiquitin specific peptidase 17 like family member 10)
- OR10Z1 (olfactory receptor family 10 subfamily Z member 1)
- OR8U3 (olfactory receptor family 8 subfamily U member 3)
- OR14J1 (olfactory receptor family 14 subfamily J member 1)
- OR4E2 (olfactory receptor family 4 subfamily E member 2)
- OR10K2 (olfactory receptor family 10 subfamily K member 2)
- OR10C1 (olfactory receptor family 10 subfamily C member 1)
- IFNW1 (interferon omega 1)
- TBC1D28 (TBC1 domain family member 28)
- ELOA3DP (elongin A3 family member D, pseudogene)
- OR1S2 (olfactory receptor family 1 subfamily S member 2)
- USP17L22 (ubiquitin specific peptidase 17 like family member 22)
- MRGPRG (MAS related GPR family member G)
- IFNA4 (interferon alpha 4)
- USP17L21 (ubiquitin specific peptidase 17 like family member 21)
- DRC11L (dynein regulatory complex subunit 11 like)
- USP17L19 (ubiquitin specific peptidase 17 like family member 19)
- CABP2 (calcium binding protein 2)
- GOLGA6L2 (golgin A6 family like 2)
- OR5A2 (olfactory receptor family 5 subfamily A member 2)
- CCDC116 (coiled-coil domain containing 116)
- FCER2 (Fc epsilon receptor II)
- OR52M1 (olfactory receptor family 52 subfamily M member 1)
- OR10K1 (olfactory receptor family 10 subfamily K member 1)
- USP17L13 (ubiquitin specific peptidase 17 like family member 13)
- CDCP2 (CUB domain containing protein 2)
- OR2M2 (olfactory receptor family 2 subfamily M member 2)
- USP17L15 (ubiquitin specific peptidase 17 like family member 15)
- OR10AG1 (olfactory receptor family 10 subfamily AG member 1)
- TBC1D26 (TBC1 domain family member 26)
- OR4C16 (olfactory receptor family 4 subfamily C member 16)
- OR1S1 (olfactory receptor family 1 subfamily S member 1)
- OR51M1 (olfactory receptor family 51 subfamily M member 1)
- TMEM255B (transmembrane protein 255B)
- USP17L18 (ubiquitin specific peptidase 17 like family member 18)
- IQCF2 (IQ motif containing F2)
- USP17L5 (ubiquitin specific peptidase 17 like family member 5)
- TEX53 (testis expressed 53)
- OR4X1 (olfactory receptor family 4 subfamily X member 1)
- OR10P1 (olfactory receptor family 10 subfamily P member 1)
- USP17L7 (ubiquitin specific peptidase 17 like family member 7)
- OR8D1 (olfactory receptor family 8 subfamily D member 1)
- USP17L26 (ubiquitin specific peptidase 17 like family member 26)
- PRKACG (protein kinase cAMP-activated catalytic subunit gamma)
- GOLGA6L22 (golgin A6 family like 22)
- USP17L27 (ubiquitin specific peptidase 17 like family member 27)
- OR4K17 (olfactory receptor family 4 subfamily K member 17)
- USP17L2 (ubiquitin specific peptidase 17 like family member 2)
- USP17L17 (ubiquitin specific peptidase 17 like family member 17)
- BECN2 (beclin 2)
- OR8B12 (olfactory receptor family 8 subfamily B member 12)
- OR2T1 (olfactory receptor family 2 subfamily T member 1)
- OR5AS1 (olfactory receptor family 5 subfamily AS member 1)
- OR6K2 (olfactory receptor family 6 subfamily K member 2)
- USP17L25 (ubiquitin specific peptidase 17 like family member 25)
- CCT8L2 (chaperonin containing TCP1 subunit 8 like 2)
- RPL36A (ribosomal protein L36a)
- OR2A5 (olfactory receptor family 2 subfamily A member 5)
- ZNRF4 (zinc and ring finger 4)
- CIMAP1A (ciliary microtubule associated protein 1A)
- DEFB113 (defensin beta 113)
- OR8H3 (olfactory receptor family 8 subfamily H member 3)
- SPATA31D4 (SPATA31 subfamily D member 4)
- OR5H14 (olfactory receptor family 5 subfamily H member 14)
- USP17L24 (ubiquitin specific peptidase 17 like family member 24)
- PTGIR (prostaglandin I2 receptor)
- USP17L30 (ubiquitin specific peptidase 17 like family member 30)
- OR10A7 (olfactory receptor family 10 subfamily A member 7)
- KRTAP10-9 (keratin associated protein 10-9)
- ELOA3BP (elongin A3 family member B, pseudogene)
